Organism: Homo sapiens
Source: Rat Genome Database Pathway Ontology annotations
Evidence codes: EXP inferred from experiment; IEA electronic annotation; ISO sequence orthology; TAS traceable author statement

Genes annotated directly (30):
- AKT1 (AKT serine/threonine kinase 1): EXP from PID; EXP from SMPDB; IEA from KEGG
- ENPP1 (ectonucleotide pyrophosphatase/phosphodiesterase 1): TAS PMID:17347799
- GRB10 (growth factor receptor bound protein 10): EXP from PID; TAS PMID:17347799
- GRB14 (growth factor receptor bound protein 14): EXP from PID; TAS PMID:17347799; ISO PMID:9748281
- GRB2 (growth factor receptor bound protein 2): EXP from PID; EXP from SMPDB; IEA from KEGG; 1 more
- HRAS (HRas proto-oncogene, GTPase): EXP from PID; EXP from SMPDB; IEA from KEGG
- INS (insulin): EXP from PID; EXP from SMPDB; TAS PMID:17347799; 1 more
- INSR (insulin receptor): EXP from PID; EXP from SMPDB; TAS PMID:17347799; 4 more
- IRS1 (insulin receptor substrate 1): EXP from PID; EXP from SMPDB; TAS PMID:23055040; 3 more
- IRS2 (insulin receptor substrate 2): EXP from SMPDB; TAS PMID:23055040; IEA from KEGG; 2 more
- IRS3P (insulin receptor substrate 3, pseudogene): ISO PMID:23055040
- IRS4 (insulin receptor substrate 4): TAS PMID:23055040; IEA from KEGG
- PDPK1 (3-phosphoinositide dependent protein kinase 1): EXP from PID; EXP from SMPDB; IEA from KEGG
- PIK3R1 (phosphoinositide-3-kinase regulatory subunit 1): EXP from PID; IEA from KEGG; ISO PMID:12891559
- PIK3R6 (phosphoinositide-3-kinase regulatory subunit 6): EXP from SMPDB
- PRKCA (protein kinase C alpha): TAS PMID:17347799
- PRKCB (protein kinase C beta): TAS PMID:17347799
- PRKCG (protein kinase C gamma): TAS PMID:17347799
- PRKCQ (protein kinase C theta): TAS PMID:17347799
- PTPN1 (protein tyrosine phosphatase non-receptor type 1): EXP from PID; TAS PMID:17347799; IEA from KEGG; 2 more
- PTPN11 (protein tyrosine phosphatase non-receptor type 11): EXP from PID; ISO PMID:12891559; ISO PMID:7711057
- PTPRF (protein tyrosine phosphatase receptor type F): TAS PMID:17347799; IEA from KEGG; ISO PMID:7711057
- SH2B2 (SH2B adaptor protein 2): EXP from PID; TAS PMID:17347799; IEA from KEGG
- SHC1 (SHC adaptor protein 1): EXP from PID; EXP from SMPDB; TAS PMID:17347799; 1 more
- SOCS1 (suppressor of cytokine signaling 1): IEA from KEGG; ISO PMID:17010638
- SOCS3 (suppressor of cytokine signaling 3): IEA from KEGG; ISO PMID:17010638
- SOCS6 (suppressor of cytokine signaling 6): ISO PMID:17010638
- SOCS7 (suppressor of cytokine signaling 7): ISO PMID:17010638
- SOS1 (SOS Ras/Rac guanine nucleotide exchange factor 1): EXP from PID; EXP from SMPDB; IEA from KEGG; 1 more
- SOS2 (SOS Ras/Rho guanine nucleotide exchange factor 2): IEA from KEGG; ISO PMID:12891559

Genes annotated directly: EXP from PID (16):
CAV1, DOK1, EXOC1, EXOC2, EXOC3, EXOC4, EXOC5, EXOC6, F2RL2, FOXO3, NCK1, NCK2, PARD6A, PTPRA, RASA1, SGK1

Genes annotated directly: EXP from PID; IEA from KEGG (13):
EXOC7, TRIP10, SORBS1, INPP5D, RAPGEF1, PRKCZ, PIK3CA, PRKCI, AKT2, RHOQ, EIF4EBP1, RPS6KB1, CBL

Genes annotated directly: EXP from SMPDB; IEA from KEGG (6):
- MAP2K2 (mitogen-activated protein kinase kinase 2)
- PIK3CG (phosphatidylinositol-4,5-bisphosphate 3-kinase catalytic subunit gamma)
- MAP2K1 (mitogen-activated protein kinase kinase 1)
- RAF1 (Raf-1 proto-oncogene, serine/threonine kinase)
- SLC2A4 (solute carrier family 2 member 4)
- MAPK1 (mitogen-activated protein kinase 1)

Genes annotated directly: IEA from KEGG (101):
CALML3, MAPK9, PYGM, PHKG2, FLOT2, EIF4E1B, AKT3, KRAS, TSC1, PHKA2, CALML6, PRKAG2, RPS6, PIK3R5, PIK3R3, PIK3CD, CALM2, FOXO1, CALM1, BAD, PIK3CB, PRKACB, RPS6KB2, PPARGC1A, PDE3B,
HKDC1, PPP1R3D, PHKB, PRKACG, PRKAR2A, PRKAR1B, SOCS4, CBLB, PRKACA, PPP1R3B, BRAF, MAPK10, TSC2, ARAF, PCK1, PRKAR2B, PRKAA1, RHEB, CALM3, PYGB, GCK, PDE3A, SHC3, G6PC1, GYS1,
MAPK8, CRKL, SREBF1, PRKAG1, CRK, PRKAA2, HK1, PRKAB2, PCK2, EIF4E2, INPP5K, FBP2, PHKA1, PRKAR1A, PRKX, HK2, MKNK2, MTOR, MAPK3, PYGL, PPP1CC, PKLR, SOCS2, FBP1, PPP1R3A,
HK3, PHKG1, PPP1CA, ELK1, SHC2, ACACB, SHC4, RPTOR, PRKAG3, ACACA, FASN, PPP1CB, CALML5, MKNK1, CBLC, PIK3R2, PPP1R3C, PRKAB1, NRAS, FLOT1, GSK3B, G6PC2, IKBKB, GYS2, LIPE,
EIF4E

Pathway: insulin signaling pathway
Insulin, the peptide hormone secreted by pancreatic beta cells, plays essential roles in glucose and energy homeostasis. Insulin signaling activates two main intracellular pathways to regulate carbohydrate and fat metabolism and to prompt glucose absorption in insulin sensitive tissues such as skeletal muscle and adipocytes. Deregulation of the pathway has been associated with a number of conditions, primarily diabetes.
Identifier: PW:0000143
Parent terms: is a peptide and protein hormone signaling pathway; part of energy homeostasis pathway; part of glucose homeostasis pathway
Child terms with annotated genes: altered insulin signaling pathway (2)
